# regulation of proteolysis (GO:0030162)

Organism: Caenorhabditis elegans
Source: WormEnrichr library GO Biological Process GeneRIF
Set type: genes linked to the term through PubMed papers that mention both

Genes (27):
- cul-4 (Cullin-4)
- swm-1 (Serine protease inhibitor swm-1)
- ddb-1 (DNA damage-binding protein 1)
- ubr-1 (E3 ubiquitin-protein ligase ubr-1)
- blmp-1 (B lymphocyte-induced maturation protein 1 homolog)
- dnj-27 (DnaJ homolog subfamily C member 10;Thioredoxin domain-containing protein)
- atx-3 (Ataxin-3 homolog)
- mex-3 (Growth-regulating factor;K Homology domain-containing protein)
- ced-3 (Cell death protein 3 subunit p17)
- cdt-1 (CDT1 Geminin-binding domain-containing protein)
- oaz-1 (Ornithine decarboxylase antizyme)
- sys-1 (Beta-catenin homolog sys-1)
- cul-2 (Cullin-2)
- dre-1 (F-box domain-containing protein;F-box protein dre-1)
- srp-6 (Serpin domain-containing protein)
- tra-1 (Sex-determining transformer protein 1)
- ubc-18 (Ubiquitin-conjugating enzyme E2 ubc-18)
- lin-28 (Protein lin-28)
- lin-12 (lin-12/Notch intracellular domain)
- cki-1 (Cyclin-dependent kinase inhibitor 1)
- ain-1 (ALG-1 INteracting protein)
- ify-1 (Securin-like protein)
- hcf-1 (Host cell factor homolog hcf-1)
- lin-35 (Retinoblastoma-like protein homolog lin-35)
- etc-1 (E3 ubiquitin-protein ligase etc-1)
- fer-1 (C2 domain-containing protein;Sperm vesicle fusion protein fer-1)
- pam-1 (Puromycin-sensitive aminopeptidase)
